# Distal Aortic Dissection

Organism: Homo sapiens
Source: Harmonizome dataset DisGeNET Gene-Disease Associations
Set type: disease
Association: gene-disease associations curated from genetic association studies
Measurement: genetic association by data aggregation from genome-wide association and other genetic association studies

Genes (7):
MFAP4 CTAG1A PRKG1 CTAG1B PCYT1A FBN1 CRP

Link: https://www.disgenet.org/browser/0/1/0/C0340647
